Organism: Macaca mulatta
Source: Gene Ontology annotations
Aspect: biological process
Evidence codes: IEA electronic annotation

Genes annotated directly: involved in, IEA (6):
- CST3 (cystatin C)
- DPP4 (dipeptidyl peptidase 4)
- FAP (fibroblast activation protein alpha)
- GDPD2 (glycerophosphodiester phosphodiesterase domain containing 2)
- RECK (reversion inducing cysteine rich protein with kazal motifs)
- TIMP3 (TIMP metallopeptidase inhibitor 3)

GO term: negative regulation of extracellular matrix disassembly
Any process that decreases the rate, frequency or extent of extracellular matrix disassembly. Extracellular matrix disassembly is a process that results in the breakdown of the extracellular matrix.
Identifier: GO:0010716
Synonyms: down regulation of extracellular matrix disassembly; down-regulation of extracellular matrix disassembly; downregulation of extracellular matrix disassembly; negative regulation of extracellular matrix breakdown; negative regulation of extracellular matrix degradation
Parent terms: is a regulation of extracellular matrix disassembly; is a negative regulation of extracellular matrix organization
Regulates: negatively regulates extracellular matrix disassembly
